# Choledochal Cyst

Organism: Homo sapiens
Source: DisGeNET, curated associations
Class: Congenital Abnormality

Associated genes (5):
- CFTR (CF transmembrane conductance regulator): score 0.40; CTD; 1 papers
- AQP1 (aquaporin 1 (Colton blood group)): score 0.30; CTD; 1 papers
- PKHD1 (PKHD1 ciliary IPT domain containing fibrocystin/polyductin): score 0.30; CTD; 1 papers
- SCT (secretin): score 0.30; CTD; 1 papers
- SLC4A2 (solute carrier family 4 member 2): score 0.30; CTD; 1 papers

UMLS: C0008340
